Organism: Dictyostelium discoideum
Source: Gene Ontology annotations
Aspect: molecular function
Evidence codes: IDA direct assay

Genes annotated directly (1):
- gpaB (G-protein subunit alpha 2): enables, IDA (has input gflB) PMID:27237792

GO term: guanyl-nucleotide exchange factor adaptor activity
The binding activity of a molecule that brings together a guanyl-nucleotide exchange factor and one or more other proteins, permitting them to function in a coordinated way.
Identifier: GO:0005091
Parent terms: is a protein-macromolecule adaptor activity; is a GTPase regulator activity
